# extrahepatic

Organism: Homo sapiens
Source: Harmonizome dataset GeneRIF Biological Term Annotations
Set type: biological term
Association: gene-biological term associations from literature-supported statements describing functions of genes
Measurement: association by literature curation

Genes (62):
ACKR3 ADIPOQ AKT1 APOM BAX BIRC5 CAV1 CD24 CD44 CDH1 CDKN1A CDKN1B CDKN2A CKS1B CTNNB1 EPCAM ERBB2 ERBB3 F2 F7 F8 FGF19 FOXC2 FSCN1 HDGF
IDH2 IGF2BP3 IL6 JAG1 JAK2 L1CAM LAPTM4B MME MSLN MST1 MTOR MUC4 PCSK9 PODXL PPARG PTEN PTGS2 RASSF1 S100P SDC1 SKP2 SLC2A1 SLCO1B1 SNAI1 SNAI2
TFAM TNF TNFRSF10C TP53BP1 TP63 TP73 UGT1A10 VEGFC VKORC1 VKORC1L1 WWOX YWHAG
